cell adhesion mediated by integrin
Xenopus tropicalis, Gene Ontology annotations

The attachment of a cell, either to another cell or to an underlying substrate such as the extracellular matrix, via an integrin, a heterodimeric adhesion receptor formed by the non-covalent association of particular alpha and beta subunits.

Identifier: GO:0033627
Synonyms: cell adhesion mediated by integrin complex
Parent terms: is a cell adhesion
Aspect: biological process
Evidence codes: IBA biological aspect of ancestor

Genes annotated directly: involved in, IBA (10):
- itgb1 (integrin subunit beta 1)
- itgb2 (integrin subunit beta 2)
- itgb3 (integrin subunit beta 3)
- itgb4 (integrin subunit beta 4)
- itgb5 (integrin subunit beta 5)
- itgb6 (integrin subunit beta 6)
- itgb7 (integrin subunit beta 7)
- itgb8 (integrin subunit beta 8)
- itgbl1 (integrin subunit beta like 1)
- vtn (vitronectin)
